Organism: Homo sapiens
Source: Probes & Drugs

Targets (16):
- LCK (LCK proto-oncogene, Src family tyrosine kinase): biochemical pActivity 7.57
- TYK2 (tyrosine kinase 2): biochemical pActivity 8.7
- JAK3 (Janus kinase 3): inhibitor; biochemical pActivity 7.41
- FLT1 (fms related receptor tyrosine kinase 1): biochemical pActivity 7.66
- LYN (LYN proto-oncogene, Src family tyrosine kinase): biochemical pActivity 7.77
- CYP2C19 (cytochrome P450 family 2 subfamily C member 19): biochemical pActivity 4.13
- KCNH2 (potassium voltage-gated channel subfamily H member 2): biochemical pActivity 4.55
- FLT3 (fms related receptor tyrosine kinase 3): inhibitor; biochemical pActivity 8.4; cellular pActivity 7.14
- CYP1A2 (cytochrome P450 family 1 subfamily A member 2): biochemical pActivity 4.19
- CYP2C9 (cytochrome P450 family 2 subfamily C member 9): biochemical pActivity 4.11
- JAK1 (Janus kinase 1): inhibitor; biochemical pActivity 7.59; cellular pActivity 6.6
- CDK6 (cyclin dependent kinase 6): biochemical pActivity 7.18
- JAK2 (Janus kinase 2): inhibitor; biochemical pActivity 9.15; cellular pActivity 7.28
- CDK4 (cyclin dependent kinase 4): biochemical pActivity 7.75
- CCND3 (cyclin D3): biochemical pActivity 7.75
- FLT4 (fms related receptor tyrosine kinase 4): biochemical pActivity 8.1

Compound: Flonoltinib
